microRNA set: Peripheral Vascular Disease
Species: Homo sapiens
Database: miEAA, HMDD precursor

microRNAs (12):
hsa-mir-20b, hsa-mir-15b, hsa-mir-25, hsa-mir-28, hsa-mir-195, hsa-mir-26b, hsa-mir-126, hsa-mir-363, hsa-mir-27b, hsa-mir-335, hsa-mir-425, hsa-mir-181a-2
